GO term: steroid binding
Species: Rattus norvegicus
Database: Gene Ontology annotations
Description: Binding to a steroid, any of a large group of substances that have in common a ring system based on 1,2-cyclopentanoperhydrophenanthrene.
Identifier: GO:0005496
Parent terms: is a lipid binding
Child terms with annotated genes: vitamin D binding (4); sterol binding (61); lithocholic acid binding (3); chenodeoxycholic acid binding (1); estradiol binding (4); steroid hormone binding (7)
Aspect: molecular function
Evidence codes: IBA biological aspect of ancestor; IDA direct assay; IEA electronic annotation; IMP mutant phenotype; IPI physical interaction; ISO sequence orthology; ISS sequence or structural similarity; TAS traceable author statement

Genes annotated directly (22):
- Pgr (progesterone receptor): enables, IMP PMID:11113338; IEA
- Slc22a2 (solute carrier family 22 member 2): enables, IDA PMID:14573752
- Esr1 (estrogen receptor 1): enables, IDA PMID:15705806; IDA PMID:17928626; IEA
- Nr3c1 (nuclear receptor subfamily 3, group C, member 1): enables, IPI with PubChem_Compound:5743 PMID:12145311; IEA; ISO
- Shbg (sex hormone binding globulin): enables, IBA
- Igf1 (insulin-like growth factor 1): enables, IDA PMID:16083987
- Hsd11b2 (hydroxysteroid 11-beta dehydrogenase 2): enables, IPI with corticosterone PMID:15761036
- Cyp11b1 (cytochrome P450, family 11, subfamily b, polypeptide 1): enables, IDA PMID:16405651
- Gper1 (G protein-coupled estrogen receptor 1): enables, IBA; ISO
- Scgb1b30 (secretoglobin, family 1B, member 30): enables, IBA
- Hsd11b1 (hydroxysteroid 11-beta dehydrogenase 1): enables, IPI with corticosterone PMID:15761036; IBA
- Serpina6 (serpin family A member 6): enables, ISS; IEA; ISO
- Nr3c2 (nuclear receptor subfamily 3, group C, member 2): enables, IMP PMID:17260968; IEA; ISO
- Esr2 (estrogen receptor 2): enables, IDA PMID:15705806; IDA PMID:17928626; IEA
- Hsd3b5 (hydroxy-delta-5-steroid dehydrogenase, 3 beta- and steroid delta-isomerase 5): enables, IDA PMID:16405651
- Scgb1d4 (secretoglobin family 1D member 4): enables, TAS PMID:6292830
- Atp1a2 (ATPase Na+/K+ transporting subunit alpha 2): enables, IEA; ISO
- Gstm1 (glutathione S-transferase mu 1): enables, IPI with PubChem_Substance:4594 PMID:10229687; IPI with PubChem_Substance:5757 PMID:10229687
- Hsd17b10 (hydroxysteroid (17-beta) dehydrogenase 10): enables, IDA PMID:11023795
- Paqr8 (progestin and adipoQ receptor family member 8): enables, IBA
- Hsd17b1 (hydroxysteroid (17-beta) dehydrogenase 1): enables, IEA; ISO
- Hsd3b1 (hydroxy-delta-5-steroid dehydrogenase, 3 beta- and steroid delta-isomerase 1): enables, IPI with pregnenolone PMID:1955079; IPI with dehydroepiandrosterone PMID:1955079; IPI with 17alpha-hydroxypregnenolone PMID:1955079

Genes annotated directly: enables, IEA (4):
Esrrb, Esrra, Ar, Esrrg

Genes annotated directly: enables, ISO (4):
- Cyp3a2 (cytochrome P450, family 3, subfamily a, polypeptide 2)
- Akr1c2 (aldo-keto reductase family 1, member C2)
- Ugt1a1 (UDP glucuronosyltransferase family 1 member A1)
- Ugt1a8 (UDP glucuronosyltransferase family 1 member A8)

Further genes annotated to more specific terms (70):
Apoa2, Insig2, Crp, Comp, Apod, Fabp1, Vdac1, Apoa1, Scap, Gramd1c, Soat1, Star, Cav1, Tulp3, Osbpl5, Soat2, Atp5po, Gramd1a, Osbpl9, Gc, Stard5, Cyp2r1, Osbpl2, Pmp2, Ninj2,
Stard4, Gpr141, Ephx1, Gpr155, Smo, Ptch1, Insig1, Stard3, Nr1h4, Sult2b1, Vdac2, Gas1, Stard3nl, Scp2, Osbpl8, Npc1l1, Sidt1, Osbpl10, Osbpl1a, Vdr, Npc1, Atp1a1, Tmem97, Npc2, Rorc,
Nfe2l1, Sting1, Gramd1b, Tspo2, Rora, Minar2, Osbpl7, Syp, Osbpl3, Slc38a9, Gpr183, Scarb2, Rela, Prom2, Erlin1, Osbp, Osbp2, Cd81, Vma12, Anxa6
